Tobacco mosaic virus strain B395A: curated Gene Ontology annotations
Source: UniProt-GOA
Evidence codes: ISS sequence or structural similarity

host cytoskeleton (cellular component, GO:0044163)
- MP (Movement protein): located in, ISS

double-stranded DNA binding (molecular function, GO:0003690)
- MP: enables, ISS
